# Fam179b

Organism: Mus musculus
Source: miEAA, miRTarBase mature

microRNAs (2):
mmu-miR-301b-3p, mmu-miR-19b-3p
